Organism: Mus musculus
Source: miEAA, miRPathDB GO Biological process mature

microRNAs (1):
- mmu-miR-501-5p

microRNA set: regulation of chondrocyte differentiation
